# gga-miR-6570-5p

Organism: Gallus gallus
Source: miRDB v6.0
Method: targets predicted by MirTarget, scored from 50 to 100; a score above 80 is most likely real

Predicted targets, score 80 to 90 (11):
ARMC1, FTO, EPHA3, EIF1, SLC38A2, PARM1, HEPH, HEATR5B, BRMS1L, PATZ1, VGLL4

Predicted targets, score 90 to 100 (7):
SYT1, SEC23B, GNG7, ACBD6, ICK, PAPOLB, YAE1D1

Transcript models since retired from RefSeq, score 80 or more (1):
- XM_015283475
